Organism: Homo sapiens
Source: Rat Genome Database disease ontology annotations
Evidence codes: IAGP association of genotype and phenotype

Genes annotated directly (3):
- CNTNAP1 (contactin associated protein 1): IAGP from ClinVar PMID:25741868
- MET (MET proto-oncogene, receptor tyrosine kinase): IAGP from ClinVar
- TPM2 (tropomyosin 2): IAGP from ClinVar; IAGP from OMIM; IAGP from ClinVar PMID:16199547; 11 more

Disease: distal arthrogryposis type 1A
A distal arthrogryposis type 1 that has material basis in heterozygous mutation in the TPM2 gene on chromosome 9p13.3.
Identifier: DOID:0111597
Synonyms: DA1A
Parent terms: is a autosomal dominant disease; is a distal arthrogryposis type 1
